lysosomal membrane
Caenorhabditis elegans, Gene Ontology annotations

The lipid bilayer surrounding the lysosome and separating its contents from the cell cytoplasm.

Identifier: GO:0005765
Synonyms: lysosome membrane
Parent terms: is a lytic vacuole membrane; part of lysosome
Child terms with annotated genes: cytoplasmic side of lysosomal membrane (1); lysosomal HOPS complex (1)
Aspect: cellular component
Evidence codes: EXP inferred from experiment; IBA biological aspect of ancestor; IDA direct assay; IEA electronic annotation; ISS sequence or structural similarity; NAS non-traceable author statement

Genes annotated directly (15):
- adm-2 (Disintegrin and metalloproteinase domain-containing protein adm-2): located in, EXP PMID:35639786; IEA
- arl-8 (ADP-ribosylation factor-like protein 8B): is active in, IBA | located in, IEA
- bus-6 (Phosphatidylinositol-4,5-bisphosphate 4-phosphatase): is active in, IBA | located in, IEA
- ctns-1 (Cystinosin homolog): is active in, IBA | located in, IDA PMID:18351800; IEA
- exl-1 (Chloride intracellular channel exl-1): located in, IDA (part of intestine) PMID:14684823; IEA
- F13H10.3 (Amino acid transporter transmembrane domain-containing protein;Sodium-coupled neutral amino acid transporter 9 homolog): is active in, IBA | located in, ISS; IEA
- haf-4 (ABC-type antigen peptide transporter): located in, IDA PMID:19403699; IDA (part of intestine) PMID:23458156
- haf-9 (ABC-type antigen peptide transporter): located in, IDA PMID:19403699; IDA (part of intestine) PMID:23458156
- hpo-27 (Maestro heat-like repeat-containing protein family member 1 homolog): is active in, IDA PMID:38538795 | located in, IEA
- hrg-1 (Heme transporter hrg-1): is active in, IBA | located in, IDA PMID:18418376; IEA
- imp-1 (IntraMembrane Protease (IMPAS) family): located in, ISS PMID:15533247
- laat-1 (Lysosomal amino acid transporter 1): is active in, IBA | located in, IDA PMID:22822152; IEA
- lmp-1 (LAMP family protein lmp-1): is active in, IBA | located in, IDA PMID:19403699; IDA PMID:26783301
- rab-7 (Ras-related protein Rab-7a): is active in, IDA PMID:38538795
- vps-16 (Vacuolar protein sorting-associated protein 16 homolog): is active in, IBA | located in, NAS PMID:15843430; ISS; IEA

Genes annotated directly: is active in, IBA (28):
- arc-1 (E3 ubiquitin-protein ligase arc-1)
- lmp-2 (Lysosome-associated membrane glycoprotein 5)
- F52F10.2 (MFS domain-containing protein)
- srsx-34 (G-protein coupled receptors family 1 profile domain-containing protein;MFS domain-containing protein)
- C25E10.5 (MFS domain-containing protein)
- ZK1073.2 (uncharacterized protein)
- mfsd-8.5 (Major facilitator superfamily (MFS) profile domain-containing protein)
- C30F12.3 (Conserved plasma membrane protein)
- T28C12.2 (Major facilitator superfamily (MFS) profile domain-containing protein)
- mfsd-8.3 (MFS domain-containing protein;Major facilitator superfamily (MFS) profile domain-containing protein)
- mfsd-8.2 (Major facilitator superfamily (MFS) profile domain-containing protein)
- W01B6.3 (MFS domain-containing protein)
- C25E10.4 (MFS domain-containing protein)
- F21F3.6 (DUF4149 domain-containing protein)
- vha-13 (V-type proton ATPase catalytic subunit A)
- hrg-5 (Heme transporter hrg-5)
- hrg-6 (Heme transporter hrg-6)
- mfsd-8.4 (MFS domain-containing protein)
- F58G11.4 (MFS domain-containing protein)
- C05E11.3 (uncharacterized protein)
- F14D7.6 (MFS domain-containing protein;Major facilitator superfamily (MFS) profile domain-containing protein)
- hrg-4 (Heme transporter hrg-4)
- C49A1.10 (MARVEL domain-containing protein)
- T28C12.1 (Major facilitator superfamily (MFS) profile domain-containing protein)
- latd-1 (Lysosomal-Associated Transmembrane Domain containing)
- vha-16 (V-type proton ATPase subunit)
- mfsd-8.1 (Major facilitator superfamily (MFS) profile domain-containing protein)
- W03C9.6 (MFS domain-containing protein)

Genes annotated directly: located in, IEA (27):
F36G3.3 F16F9.1 gba-1 Y41C4A.11 blos-8 sam-4 F11G11.5 B0348.1 Y37D8A.26 Y22D7AL.15 flcn-1 R12C12.6 gba-2 B0348.2 Y87G2A.19 Y40H7A.11 Y37D8A.8 C08E8.1 Y87G2A.18 pkhm-2 slc-17.1 gba-4 gba-3 Y37D8A.6 cln-3.2
cln-3.1 pipp-4P

Genes annotated directly: located in, ISS; IEA (9):
blos-9, npp-18, npp-20, nprl-3, vps-11, vps-18, vps-33.2, vps-39, vps-41
